Disease: dilated cardiomyopathy 1I
Species: Danio rerio
Database: Alliance of Genome Resources disease annotations
Description: A dilated cardiomyopathy that has material basis in mutation in the DES gene on chromosome 2q35.
Identifier: DOID:0110431
Synonyms: CMD1I
Parent terms: is a monogenic disease; is a dilated cardiomyopathy
Evidence codes: IEA electronic annotation

Associated genes (2):
- desma (desmin a): implicated via orthology, IEA based on DES (Hsa), Des (Mmu)
- desmb (desmin b): implicated via orthology, IEA based on DES (Hsa), Des (Mmu)
